mmu-mir-133
Mus musculus, miRecords validated targets

Validated targets (1):
- Nfatc4 (nuclear factor of activated T cells, cytoplasmic, calcineurin dependent 4): PMID 20173049
